microRNA set: Vps33b
Species: Mus musculus
Database: miEAA, miRTarBase mature

microRNAs (15):
mmu-miR-297c-5p, mmu-miR-297b-5p, mmu-miR-1198-5p, mmu-miR-1187, mmu-miR-466i-5p, mmu-miR-466a-5p, mmu-miR-466l-5p, mmu-miR-511-3p, mmu-miR-466k, mmu-miR-466e-5p, mmu-miR-297a-5p, mmu-miR-3100-3p, mmu-miR-466p-5p, mmu-miR-466d-5p, mmu-miR-542-3p
